Organism: Gallus gallus
Source: Gene Ontology annotations
Aspect: cellular component
Evidence codes: IBA biological aspect of ancestor; IEA electronic annotation

Genes annotated directly (4):
- CFAP221 (cilia and flagella associated protein 221): is active in, IBA | located in, IEA
- DNAH12 (dynein, axonemal, heavy chain 12): is active in, IBA
- DNAH5L (dynein axonemal heavy chain 5-like): is active in, IBA | located in, IEA
- KATNIP (katanin interacting protein): is active in, IEA

Genes annotated directly: located in, IEA (14):
- RSPH10B (radial spoke head 10 homolog B)
- CFAP45 (cilia and flagella associated protein 45)
- ENKUR (enkurin, TRPC channel interacting protein)
- DNAI1 (dynein axonemal intermediate chain 1)
- CFAP43 (cilia and flagella associated protein 43)
- NME5 (NME/NM23 family member 5)
- RSPH1 (radial spoke head 1 homolog)
- DNAH9 (dynein axonemal heavy chain 9)
- DNAH5 (dynein axonemal heavy chain 5)
- DNALI1 (dynein axonemal light intermediate chain 1)
- DNAH8 (dynein axonemal heavy chain 8)
- IQUB (IQ motif and ubiquitin domain containing)
- CROCC (ciliary rootlet coiled-coil, rootletin)
- GAS8 (growth arrest specific 8)

Further genes annotated to more specific terms (91):
- SEPTIN7 (septin 7)
- CCDC34 (coiled-coil domain containing 34)
- DRC3 (dynein regulatory complex subunit 3)
- SEPTIN6 (septin 6)
- SLC26A8 (solute carrier family 26 member 8)
- UNC119B (unc-119 lipid binding chaperone B)
- ATP1B1 (ATPase Na+/K+ transporting subunit beta 1)
- SQSTM1 (sequestosome 1)
- PFKM (phosphofructokinase, muscle)
- TCP11 (t-complex 11)
- DNAH1 (dynein axonemal heavy chain 1)
- ATP2B4 (ATPase plasma membrane Ca2+ transporting 4)
- TOMM20 (translocase of outer mitochondrial membrane 20)
- TENT5C (terminal nucleotidyltransferase 5C)
- TSGA10 (testis specific 10)
- ZMYND12 (zinc finger MYND-type containing 12)
- HSPD1 (heat shock protein family D (Hsp60) member 1)
- WBP2NL (WBP2 N-terminal like)
- LOC428417 (patched domain containing 3 like)
- CFAP69 (cilia and flagella associated protein 69)
- TCTEX1D4 (Tctex1 domain containing 4)
- SPAG16 (sperm associated antigen 16)
- LRRC23 (leucine rich repeat containing 23)
- IQCG (IQ motif containing G)
- KCNU1 (potassium calcium-activated channel subfamily U member 1)
- CFAP77 (cilia and flagella associated protein 77)
- VPS13A (vacuolar protein sorting 13 homolog A)
- CUL3 (cullin 3)
- CFAP65 (cilia and flagella associated protein 65)
- LRRC46 (leucine rich repeat containing 46)
- TEKT2 (tektin 2)
- CALM1 (calmodulin 1)
- TUBB3 (tubulin, beta 3 class III)
- SLC9A3R1 (SLC9A3 regulator 1)
- ODF1 (outer dense fiber of sperm tails 1)
- RIBC2 (RIB43A domain with coiled-coils 2)
- TSSK3 (testis specific serine kinase 3)
- EFCAB1 (EF-hand calcium binding domain 1)
- SPMIP6 (sperm microtubule inner protein 6)
- TTC29 (tetratricopeptide repeat domain 29)
- PIERCE1 (piercer of microtubule wall 1)
- ODF2 (outer dense fiber of sperm tails 2)
- EFHC2 (EF-hand domain containing 2)
- AK2 (adenylate kinase 2)
- MNS1 (meiosis specific nuclear structural 1)
- SAXO2 (stabilizer of axonemal microtubules 2)
- TEKT5 (tektin 5)
- CFAP161 (cilia and flagella associated protein 161)
- DNAH10 (dynein axonemal heavy chain 10)
- SPATA7 (spermatogenesis associated 7)
- A0A8V0YN14
- CCDC146 (coiled-coil domain containing 146)
- IFT81 (intraflagellar transport 81)
- TCTE1 (t-complex-associated-testis-expressed 1)
- CFAP20 (cilia and flagella associated protein 20)
- LDHA (lactate dehydrogenase A)
- EFCAB2 (EF-hand calcium binding domain 2)
- NME8 (NME/NM23 family member 8)
- CFAP68 (cilia and flagella associated protein 68)
- ADGB (androglobin)
- DNAH17 (dynein axonemal heavy chain 17)
- HVCN1 (hydrogen voltage gated channel 1)
- AK7 (adenylate kinase 7)
- SEPTIN14 (septin 14)
- ATP1B3 (ATPase Na+/K+ transporting subunit beta 3)
- ABHD2 (abhydrolase domain containing 2)
- IFT172 (intraflagellar transport 172)
- ATP1A1 (ATPase Na+/K+ transporting subunit alpha 1)
- MAFIP (MAFF interacting protein (pseudogene))
- MORN5 (MORN repeat containing 5)
- IFT27 (intraflagellar transport 27)
- DNAJB13 (DnaJ heat shock protein family (Hsp40) member B13)
- SPEF2 (sperm flagellar 2)
- DNAH3 (dynein axonemal heavy chain 3)
- DNAH7 (dynein axonemal heavy chain 7)
- SLIRP (SRA stem-loop interacting RNA binding protein)
- CFAP61 (cilia and flagella associated protein 61)
- RHO (rhodopsin)
- CIMIP2C (ciliary microtubule inner protein 2C)
- EFHB (EF-hand domain family member B)
- DUSP3 (dual specificity phosphatase 3)
- KIF9 (kinesin family member 9)
- TUBB1 (tubulin beta 1 class VI)
- SEPTIN2 (septin 2)
- CFAP57 (cilia and flagella associated protein 57)
- HYAL3 (hyaluronoglucosaminidase 3)
- CFAP58 (cilia and flagella associated protein 58)
- SLC26A3 (solute carrier family 26 member 3)
- SPACA9 (sperm acrosome associated 9)
- KIF2A (kinesin heavy chain member 2A)
- NME7 (NME/NM23 family member 7)

GO term: 9+2 motile cilium
A motile cilium where the axoneme has a ring of nine outer microtubule doublets plus two central microtubules (and is therefore called a 9+2 axoneme).
Identifier: GO:0097729
Synonyms: motile 9+2 cilium
Parent terms: is a motile cilium
Child terms with annotated genes: sperm flagellum (103)
